Stem cell, Undefined, Breast Cancer
Homo sapiens, CellMarker 2.0

Cell Ontology: CL:0000034
Papers: Breast cancer stem cells: mechanobiology reveals highly invasive cancer cell subpopulations. Cellular and molecular life sciences : CMLS 2022 (PMID 35171381)
Tissue: Undefined
Condition: Breast Cancer

Marker genes (3):
- CD44 (CD44 molecule (IN blood group)): review (PMID 35171381)
- CD24 (CD24 molecule): review (PMID 35171381)
- ALDH1A1 (aldehyde dehydrogenase 1 family member A1): reported as ALDH1; review (PMID 35171381)
